# Allergic encephalomyelitis

Organism: Homo sapiens
Source: Enrichr library Rare Diseases AutoRIF ARCHS4 Predictions
Set type: genes associated with a disease
Resource: https://amp.pharm.mssm.edu/geneshot/

Genes (200):
SLC15A3 CTSB ITGAX MAP2K3 PTPN6 BCL3 LILRB2 GRN MAN2B1 CCR1 THEMIS2 RIN3 IL10RA IRF1 MSC NFKBIE TMEM127 TGFB1 GPR84 OSCAR CD53 LGALS9 IL1RN SPI1 PLEKHO1
RHOG FCGRT GNAI2 GMIP IFI30 TYMP OAS2 TICAM1 EFHD2 RPS6KA1 IRF9 NCF2 SPHK1 CASP5 ELL TNIP1 LCP2 APOBR ISG20 WAS ADAM8 IFNGR2 RELB IL15RA HCK
SECTM1 ARHGAP30 MYO1G SRC EHD1 NINJ1 IRAK2 FMNL1 IFIT3 LILRB1 TNF PLAUR CD163 ADORA2A NCF1B VASP CYBA PSAP MMP19 LSP1 C5AR1 ADGRE2 NFKB1 PARP12 NFKB2
FGR TLR2 STXBP2 NOD2 ARAP1 VAV1 TYROBP PTAFR PIM3 HLA-E SOCS1 TRAF1 NCF1C TBXAS1 ICAM1 CYTH1 LAPTM5 TLR8 DHX58 C3AR1 PARP10 TNFRSF14 ELF4 MX2 SAMSN1
CD4 PIK3R5 MOB3C RUNX3 CD14 SBNO2 CMPK2 C1QC GPR132 CD68 NPL CD48 SLAMF1 SLAMF7 SLC43A2 TRIM25 HLA-B CYTH4 MGAT1 RAPGEF1 HLA-A LCP1 CTSS SOCS3 C1QA
GPSM3 CCR5 NCKAP1L AQP9 AMPD3 ARRB2 ADA2 IER3 LILRA6 GBP2 STK40 TNFAIP8 CCRL2 RNF19B CYBB OGFR PILRA HELZ2 FERMT3 OASL AP5B1 CTSZ PRKCD PTPN1 SQOR
PFKFB3 TCIRG1 SIGLEC9 SIRPA LITAF IRF7 ARID5A FTL ZNFX1 SLC2A6 LILRB3 SIGLEC1 MYO9B CD40 TNFRSF1B LACTB DOCK2 AOAH LYN STAT5A CSF1R FCER1G MPEG1 GRAMD1A SMAP2
TNFAIP2 IRF5 STX11 EMILIN2 TAP1 RASSF5 PPM1M TOM1 HCLS1 CEBPB LILRB4 METRNL PIK3AP1 NCF1 MAPKAPK2 WIPF1 NLRC5 CD274 SOD2 PLEKHO2 UNC93B1 PPP1R18 RAB7B ACSL1 ZC3H12A
